Structure: neuroblast of ventral nervous system
Species: Drosophila melanogaster
Database: Alliance of Genome Resources curated wild-type expression
Description: Neuroblast that generates cells of the ventral nervous system, including interneurons, motor neurons and/or glial cells (Bossing et al., 1996). These neuroblasts derive from the ventral neurectoderm (Bossing et al., 1996).
Identifier: FBbt:00001369
Synonyms: VNC neuroblast
Parent terms: is a ventral ectoderm derivative; is a segmentally-repeated neuroblast
Child terms with annotated genes: thoracic neuroblast (19); abdominal neuroblast (22); midline neuroblast of ventral nervous system (38)

Genes expressed here (34):
- ac (achaete): (embryonic stage 8, in situ reporter) PMID:8050360
- ase (asense): (embryonic stage 15, RNA in situ); (embryonic stage 14, RNA in situ); 2 more
- ball (ballchen): (embryonic stage 13, immunohistochemistry) PMID:25190057; (embryonic stage 11, RNA in situ) PMID:25190057; 2 more
- Cadps (Calcium-dependent secretion activator): (embryonic stage 11, RNA in situ) PMID:11516399; (embryonic stage 10, RNA in situ) PMID:11516399; 1 more
- CG11164 (uncharacterized protein): (embryonic stage 14, RNA in situ); (embryonic stage 13, RNA in situ); 2 more
- CG42232 (uncharacterized protein): (embryonic stage 16, RNA in situ); (embryonic stage 13, RNA in situ); 2 more
- CycB3 (Cyclin B3): (embryonic stage 8, immunohistochemistry) PMID:11071757; (embryonic stage 11, immunohistochemistry) PMID:11071757
- CycE (Cyclin E): (embryonic stage 10, RNA in situ) PMID:11071757; (embryonic stage 9, RNA in situ) PMID:11071757; 1 more
- dpn (deadpan): (embryonic stage 10, RNA in situ) PMID:8582269; (embryonic stage 12, RNA in situ) PMID:8582269; 3 more
- eg (eagle): (embryonic stage 12, RNA in situ) PMID:8625804; (embryonic stage 11, in situ reporter) PMID:8625804; 3 more
- esg (escargot): (embryonic stage 10, immunohistochemistry) PMID:11285234
- Galphao (G protein alpha subunit o): (embryonic stage 13, RNA in situ) PMID:10352022; (embryonic stage 14, RNA in situ) PMID:10352022; 3 more
- gsb-n (gooseberry-neuro): (embryonic stage 10, immunohistochemistry) PMID:23886579; (embryonic stage 11, immunohistochemistry) PMID:23886579; 1 more
- gwl (greatwall): (embryonic stage 16, RNA in situ); (embryonic stage 13, RNA in situ); 2 more
- hb (hunchback): (embryonic stage 11, in situ reporter) PMID:22033538; (embryonic stage 10, immunohistochemistry) PMID:11071757
- HGTX (HGTX): (embryonic stage 10, RNA in situ) PMID:12128210
- ind (intermediate neuroblasts defective): (embryonic stage 6, RNA in situ) PMID:15882587; (embryonic stage 5, RNA in situ) PMID:15882587; 2 more
- insc (inscuteable): (embryonic stage 11, immunohistochemistry) PMID:11285234; (embryonic stage 11, RNA in situ) PMID:11285234; 7 more
- insv (insensitive): (embryonic stage 15, RNA in situ); (embryonic stage 14, RNA in situ); 2 more
- klu (klumpfuss): (embryonic stage 13, RNA in situ); (embryonic stage 15, RNA in situ); 2 more
- Lim1 (LIM homeobox 1): (embryonic stage 9, immunohistochemistry) PMID:10534618
- nab (nab): (embryonic stage 16, in situ reporter) PMID:27296804; (third instar larval stage, in situ reporter) PMID:27296804; 7 more
- odd (odd skipped): (dorsal closure stage, immunohistochemistry) PMID:10960790; (embryonic stage 16, immunohistochemistry) PMID:10960790; 5 more
- Poxn (Pox neuro): (first instar larval stage, in situ reporter) PMID:27296804; (third instar larval stage, in situ reporter) PMID:27296804; 1 more
- pyr (pyramus): (embryonic stage 11, RNA in situ) PMID:15075295
- scro (scarecrow): (embryonic stage 14, RNA in situ) PMID:10842079; (embryonic stage 15, RNA in situ) PMID:10842079
- scrt (scratch): (late extended germ band stage, RNA in situ) PMID:8582269; (embryonic stage 10, RNA in situ) PMID:8582269; 3 more
- sna (snail): (embryonic stage 10, immunohistochemistry) PMID:11285234; (embryonic stage 10, immunohistochemistry) PMID:8119127
- sti (sticky): (embryonic stage 16, RNA in situ); (embryonic stage 15, RNA in situ); 2 more
- su(Hw) (suppressor of Hairy wing): (embryonic stage 14, RNA in situ); (embryonic stage 15, RNA in situ); 2 more
- ths (thisbe): (embryonic stage 11, RNA in situ) PMID:15075295
- Wnt5 (Wnt oncogene analog 5): (embryonic stage 11, RNA in situ) PMID:1425336
- wor (worniu): (embryonic stage 10, immunohistochemistry) PMID:11285234
- WRNexo (WRN exonuclease): (embryonic stage 13, RNA in situ); (embryonic stage 14, RNA in situ); 2 more

Further genes annotated to more specific terms (51):
- Sox21b (Sox21b)
- abd-A (abdominal A)
- l(1)sc (lethal of scute)
- Antp (Antennapedia)
- ab (abrupt)
- Stam (Signal transducing adaptor molecule)
- cdi (center divider)
- Abd-B (Abdominal B)
- spdo (sanpodo)
- Ank2 (Ankyrin 2)
- elav (embryonic lethal abnormal vision)
- sc (scute)
- vnd (ventral nervous system defective)
- SoxN (SoxNeuro)
- lov (jim lovell)
- Kr (Kruppel)
- numb (numb)
- NetA (Netrin-A)
- Tl (Toll)
- pros (prospero)
- nub (nubbin)
- CG7379 (uncharacterized protein)
- zfh1 (Zn finger homeodomain 1)
- Men (Malic enzyme)
- gsb (gooseberry)
- spir (spire)
- dsx (doublesex)
- rst (roughest)
- exd (extradenticle)
- cas (castor)
- grh (grainy head)
- kn (knot)
- Dgkepsilon (Diacyl glycerol kinase epsilon)
- hkb (huckebein)
- ems (empty spiracles)
- pdm2 (POU domain protein 2)
- timeout (timeout)
- nerfin-1 (nervous fingers 1)
- Ube3a (Ubiquitin protein ligase E3A)
- Ubx (Ultrabithorax)
- shep (alan shepard)
- lbe (ladybird early)
- CenB1A (Centaurin beta 1A)
- zfh2 (Zn finger homeodomain 2)
- Hem (HEM-protein)
- CG45075 (uncharacterized protein)
- svp (seven up)
- ham (hamlet)
- hth (homothorax)
- en (engrailed)
- Kr-h1 (Kruppel homolog 1)
